CTD Gene-Chemical Interactions
Organism: Homo sapiens
Source: Harmonizome
Chemical-gene interactions curated from literature

ADCYAP1, GAST (Galanin)
SLC22A2 (pridinol)
GSTT1, GSTT2 (4-nitrophenethyl bromide)
PPARA, PPARG (monoethyl phthalate; A dicarboxylic acid monoester that is the monoethyl ester of benzene-1,2-dicarboxylic acid. (Chemical Entities of Biological Interest Ontology, CHEBI_70973))
APOE, LDLR (dazoxiben)
CASP3, CASP8, CASP9, GSTA4 (1,1,4-tris(acetyloxy)-2-nonene)
GBA1 (eliglustat; A carboxamide obtained by formal condensation of the carboxy group of octanoic acid with the primary amino group of (1R,2R)-2-amino-1-(2,3-dihydro-1,4-benzodioxin-6-yl)-3-(pyrrolidin-1-yl)propan-1-ol. A ceramide glucosyltransferase inhibitor used (as its tartrate salt) for treatment of Gaucher's disease. (Chemical Entities of Biological Interest Ontology, CHEBI_82752))
CCL4, IFNG, IL10, IL18, IL1A, IL2 (Benzocaine; A benzoate ester having 4-aminobenzoic acid as the acid component and ethanol as the alcohol component. A surface anaesthetic, it is used to suppress the gag reflex, and as a lubricant and topical anaesthetic on the larynx, mouth, nasal cavity, respiratory tract, oesophagus, rectum, urinary tract, and vagina. (Chemical Entities of Biological Interest Ontology, CHEBI_116735))
B2M, CCL22, IL18 (palm oil)
ABCC2, PRKCA, PRKCQ, PRKCZ (glutathionyl 4-hydroxy-2-nonenal conjugate)
ABCC3 (acetaminophen glucuronide)
ACHE, BCHE, IL6 (1-(4-hydroxyiminomethylpyridinium)-4-(4-carbamoylpyridinium)butane)
PTGS1, PTGS2, TNFRSF10A, TNFRSF10B, VEGFA (DuP 697; A thiophene that has formula C17H12BrFO2S2. (Chemical Entities of Biological Interest Ontology, CHEBI_4720))
ADORA1, BAD (8-cyclopentyl-1,3-dimethylxanthine)
SLC22A2 (Dicyclomine; The ester resulting from the formal condensation of 1-cyclohexylcyclohexanecarboxylic acid with 2-(diethylamino)ethanol. An anticholinergic, it is used as the hydrochloride to treat or prevent spasm in the muscles of the gastrointestinal tract, particularly that associated with irritable bowel syndrome. (Chemical Entities of Biological Interest Ontology, CHEBI_4514))
NR1I2 (Diphenylamine)
SLC14A1 (Methylurea Compounds)
OPRD1, OPRK1, OPRM1 (Levorphanol)
GRM5 (3-((2-fluorothiazol-4-yl)ethynyl)benzonitrile)
DLD, GSR, HMOX1, HSPA1A, HSPA1B, HSPB1 (S-(1,1,2,2-tetrafluoroethyl)cysteine)
ABCB11, SLC15A1, SLCO1B1, SLCO1B3, SLCO2B1 (repaglinide)
STS (sodium borate; An inorganic sodium salt having metaborate as the counterion. (Chemical Entities of Biological Interest Ontology, CHEBI_75227))
FOS, HTR2A, HTR7, JAK2, RGS7 (MDL 100907)
CDKN2A, DNMT1 (S110 compound)
NQO1 (molybdenum trioxide; A molybdenum oxide that has formula MoO3. (Chemical Entities of Biological Interest Ontology, CHEBI_30627))
CGB3, CRH, TAT (Sphingosine; A sphing-4-enine in which the double bond is trans. (Chemical Entities of Biological Interest Ontology, CHEBI_16393))
CYP2C9, VKORC1 (Anticoagulants; An agent that prevents blood clotting. (Chemical Entities of Biological Interest Ontology, CHEBI_50249))
SLC15A1 (Cephalexin; A semisynthetic first-generation cephalosporin antibiotic having methyl and beta-(2R)-2-amino-2-phenylacetamido groups at the 3- and 7- of the cephem skeleton, respectively. It is effective against both Gram-negative and Gram-positive organisms, and is used for treatment of infections of the skin, respiratory tract and urinary tract. (Chemical Entities of Biological Interest Ontology, CHEBI_3534))
ABCC2, F2, SELE, SERPINC1 (clobazam)
ALB, CASP3 (menadione epoxide)
